Set: hps5
Species: Homo sapiens
Database: Harmonizome dataset GeneRIF Biological Term Annotations
Description: Hermansky-Pudlak syndrome 5. This gene encodes a protein that may play a role in organelle biogenesis associated with melanosomes, platelet dense granules, and lysosomes. This protein interacts with Hermansky-Pudlak syndrome 6 protein and may interact with the cytoplasmic domain of integrin, alpha-3. Mutations in this gene are associated with Hermansky-Pudlak syndrome type 5. Multiple transcript variants encoding two distinct isoforms have been identified for this gene. [provided by RefSeq, Jul 2008] (NCBI Entrez Gene Database, 11234)
Set type: biological term
Association: gene-biological term associations from literature-supported statements describing functions of genes
Measurement: association by literature curation

Genes (3):
- HPS4 (HPS4 biogenesis of lysosomal organelles complex 3 subunit 2)
- HPS1 (HPS1 biogenesis of lysosomal organelles complex 3 subunit 1)
- HPS5 (HPS5 biogenesis of lysosomal organelles complex 2 subunit 2)
